# palmitoyl-CoA oxidase activity (GO:0016401)

Organism: Homo sapiens
Source: miEAA, GO Annotations indirect mature

microRNAs (151):
hsa-miR-363-5p, hsa-miR-365b-3p, hsa-miR-6745, hsa-miR-4659a-3p, hsa-miR-365a-3p, hsa-miR-6780a-5p, hsa-miR-6885-5p, hsa-miR-6849-3p, hsa-miR-30c-2-3p, hsa-miR-6771-3p, hsa-miR-106a-5p, hsa-miR-7110-3p, hsa-miR-15a-5p, hsa-miR-520a-3p, hsa-miR-26b-5p, hsa-miR-6779-5p, hsa-miR-887-5p, hsa-miR-302c-3p, hsa-miR-541-3p, hsa-miR-3913-5p, hsa-miR-877-3p, hsa-miR-3689c, hsa-miR-3919, hsa-miR-2276-5p, hsa-miR-34b-3p,
hsa-miR-302a-3p, hsa-miR-92b-3p, hsa-miR-6795-5p, hsa-miR-455-3p, hsa-miR-7111-3p, hsa-miR-6892-3p, hsa-miR-3165, hsa-miR-7107-5p, hsa-miR-4659b-3p, hsa-miR-1910-3p, hsa-miR-15b-5p, hsa-miR-92b-5p, hsa-miR-6883-5p, hsa-miR-3065-3p, hsa-miR-3123, hsa-miR-520h, hsa-miR-3151-5p, hsa-miR-520b-3p, hsa-miR-6769a-5p, hsa-miR-150-5p, hsa-miR-1827, hsa-miR-1293, hsa-miR-526b-3p, hsa-miR-92a-3p, hsa-miR-6788-5p,
hsa-miR-4649-3p, hsa-miR-4279, hsa-miR-373-3p, hsa-miR-6499-3p, hsa-miR-520g-3p, hsa-miR-372-3p, hsa-miR-149-3p, hsa-miR-6511a-5p, hsa-miR-6513-5p, hsa-miR-520c-3p, hsa-miR-195-5p, hsa-miR-302f, hsa-miR-3689a-3p, hsa-miR-6134, hsa-miR-5196-5p, hsa-miR-519d-3p, hsa-miR-155-5p, hsa-miR-2467-3p, hsa-miR-6766-5p, hsa-miR-342-3p, hsa-miR-654-5p, hsa-miR-4472, hsa-miR-4474-3p, hsa-miR-6796-5p, hsa-miR-636,
hsa-miR-7109-5p, hsa-miR-1273h-5p, hsa-miR-1234-3p, hsa-miR-6788-3p, hsa-miR-6875-3p, hsa-miR-328-5p, hsa-miR-6787-3p, hsa-miR-4768-3p, hsa-miR-216b-5p, hsa-miR-4728-5p, hsa-miR-302e, hsa-miR-6769b-5p, hsa-miR-450a-1-3p, hsa-miR-153-5p, hsa-miR-10a-5p, hsa-miR-1247-3p, hsa-miR-4747-5p, hsa-miR-6785-5p, hsa-miR-619-5p, hsa-miR-30c-1-3p, hsa-miR-6799-5p, hsa-miR-4433a-3p, hsa-miR-1228-3p, hsa-miR-595, hsa-miR-6807-5p,
hsa-miR-219b-3p, hsa-miR-32-5p, hsa-miR-7106-5p, hsa-miR-4421, hsa-miR-6516-5p, hsa-miR-7977, hsa-miR-520e-3p, hsa-miR-216a-5p, hsa-miR-5004-3p, hsa-miR-6756-5p, hsa-miR-302d-3p, hsa-miR-20b-5p, hsa-miR-4284, hsa-miR-20a-5p, hsa-miR-642a-5p, hsa-miR-520f-3p, hsa-miR-6769b-3p, hsa-miR-3183, hsa-miR-93-5p, hsa-miR-3122, hsa-miR-6089, hsa-miR-383-3p, hsa-miR-491-5p, hsa-miR-186-3p, hsa-miR-302b-3p,
hsa-miR-106b-5p, hsa-miR-3926, hsa-miR-4483, hsa-miR-7855-5p, hsa-miR-6742-5p, hsa-miR-3612, hsa-miR-5699-3p, hsa-miR-17-5p, hsa-miR-3190-5p, hsa-miR-30b-3p, hsa-miR-615-3p, hsa-miR-6887-5p, hsa-miR-520d-3p, hsa-miR-6748-5p, hsa-miR-4665-3p, hsa-miR-16-5p, hsa-miR-124-3p, hsa-miR-6778-3p, hsa-miR-4447, hsa-miR-6845-3p, hsa-miR-548s, hsa-miR-24-3p, hsa-miR-650, hsa-miR-3689b-3p, hsa-miR-4723-3p,
hsa-miR-339-5p
